Organism: Arabidopsis thaliana
Source: Gene Ontology annotations
Aspect: biological process
Evidence codes: IGI genetic interaction; IMP mutant phenotype

Genes annotated directly (6):
- AN (NAD(P)-binding Rossmann-fold superfamily protein): acts upstream of or within, IMP PMID:35975703
- AT4G18570 (Tetratricopeptide repeat (TPR)-like superfamily protein): acts upstream of or within, IMP PMID:35975703
- ATHB13 (Homeobox-leucine zipper protein family): acts upstream of or within, IMP PMID:11292072
- BLI (BLISTER): acts upstream of or within, IMP PMID:20647345
- PIN1 (Auxin efflux carrier family protein): acts upstream of or within, IMP PMID:20407025
- TCP4 (TCP family transcription factor 4): acts upstream of or within, IGI with CUC3, CUC1, CUC2 PMID:28842549

Further genes annotated to more specific terms (19):
DOT4, ABCG14, OPS, CVP2, AT5G19730, AT5G22720, TAR1, ABCG9, TAA1, NUC-L1, AT2G32280, DOT2, TAR2, LAX2, IAA20, DOT3, DOT1, DOT5, ABCG11

GO term: cotyledon morphogenesis
The process in which the anatomical structures of the cotyledon are generated and organized. The cotyledon is the modified leaf (seed leaf), found as part of the embryo in plant seeds. It is involved in either storage or absorption of food reserves. Dicotyledonous seeds contain two cotyledons, while monocotyledonous seeds contain only one. The cotyledons may appear above ground and show photosynthetic activity in the seedling.
Identifier: GO:0048826
Parent terms: is a leaf morphogenesis; is a embryonic morphogenesis; is a post-embryonic plant morphogenesis; part of cotyledon development
Child terms with annotated genes: cotyledon vascular tissue pattern formation (19)
